E2F7 (E2F transcription factor 7)
Homo sapiens, ChEA3 tissue library, skin

Content: genes co-expressed with the factor in samples of this tissue

Co-expressed genes (300):
PCDHAC2, MET, YWHAG, XPOT, LAMC2, LRRC59, AP2B1, DCBLD2, PLS1, BMAL2, RP11-564D11.3, PTP4A1, TOP1, DSG2, FAR1, ERRFI1, NAA50, CEP55, RNF145, AREG, VAV2, JPT2, FAM120A, ARB2BP, ODC1,
SLC38A1, RBBP8, DDX21, HSPA9, MAP2K1, NRAS, HSPD1, TCEA1, RACGAP1, GNPNAT1, ACTR2, YAP1, IPO7, RRM2, TNFRSF10B, RUMY2, PTPN11, ITGA3, PTGES3, ITGA6, PLK4, CPD, GALNT3, ITGB1, TAF15,
PAX9, HMMR, NCAPG, CSE1L, ERCC6L, CAPN2, UPP1, RFC3, GPR39, CAMSAP2, HSPA13, XPO1, PPP3R1, RP11-250H24.2, CMTM4, VEGFA, LRRC8C, ECT2, PRR11, HNRNPA2B1, PROSER2, NCAPG2, KIF4A, CKAP2L, ASB1,
PXN, DTL, ETF1, MELK, GCLC, CDC6, GFPT1, CKAP5, DEPDC1B, NUCLEOLIN, NDC1, DEPDC1, SLC25A24, KIF11, NSD2, CDK1, MCL1, CCNA2, PPP4R4, ADAM9, TOP2A, FOXA2, ETS1, YME1L1, TMPO,
GNB1, BZW1, ALCAM, CSNK2A1, RUMY4, XPR1, ANP32A, SEL1L3, HAUS6, FANCI, GLRX3, LINC02693, HYOU1, NCAPH, USP10, LAMB3, SRP72, CLDN12, FLNB, RFWD3, KPNB1, ERLIN1, ITGA2, BAIAP2L1, ANLN,
EPHA2, NCAPD3, SMC4, SPCS3, RP11-562I5.1, MTPN, IARS1, HNRNPA1, KIF14, DOK7, HNRNPM, RASSF6, HMGA2, HNRNPUL2, AGPAT5, CDCA2, TRIP13, NKX2-1, PHLDA1, ARHGAP19, ACSL4, NLRP3P1, TMED7-TICAM2, ARPP19, ASNS,
API5, SSRP1, TSSK5P, YWHAQ, NCKAP1, TPX2, FUBP3, AARS1, C11orf42, NKX2-8, CTC-281F24.5, EGFR, ATP13A3, MIS12, ABCE1, SPX, SLC7A5, RAG1, STX1A, FAM168B, CCT6A, G3BP2, HSP90B1, ZNF664, KCNQ1,
PAICS, JPH1, STK39, PKP2, CENPN, NEMP1, AC013268.3, STIL, MICAL2, ATP2A2, CDCP1, GTF2H3, RP11-536L3.4, SMS, CHAC2, PDIA3, DCLRE1A, SHCBP1, IL1A, HDGF, RP11-456N14.6, TPM3, CTD-2649C14.1, SMARCD1, KLF7,
MARK1, HASPIN, MCM10, SERBP1, AGPS, AIDA, HSPA5, CAPRIN2, RP11-110I1.5, NT5E, KNL1, GAR1, OXSR1, LMAN1, BUB1B, NUS1, AZIN1, NSUN2, PHEX, SCD, PAK2, TAS2R6P, DARS2, HSP90AA1, SYNCRIP,
EIF3A, HJURP, GINS1, GALNT7, NUP58, NUP188, G0S2, CDC20, ZWILCH, TNFRSF21, ZBED4, HMGB3, EDARADD, ZBTB45P2, HK1, NUP205, PSAT1, AC005077.14, DMRT2, SPDEF, CHAMP1, RRM1, FAM91A1, NUF2, PRC1,
CENPH, RP11-382A20.3, LARS1, ANTXR2, RUMY1, NCAPD2, ENOPH1, TRIM25, NOLC1, DIAPH1, DYNLL2, B3GNT5, GARS1, ATAD2, SKA3, ANP32B, PMEPA1, PSMD2, TGFA, SLC4A7, LAMA3, RP5-862P8.2, PTBP1, UHMK1, NAP1L4,
OR2C3, JAG1, EXO1, AURKB, PLEKHA8, TMED7, MKI67, CENPI, NETO2, INCENP, CCT4, HNRNPK, CDC25A, DCUN1D5, RUMY3, TNFRSF10A, CANX, MCMBP, HNRNPL, PSRC1, HNRNPC, LIN9, SAFB, MSN, SRSF1
